regulation of organelle assembly
Homo sapiens, miEAA, miRPathDB GO Biological process mature

microRNAs (10):
hsa-let-7b-5p, hsa-miR-135a-5p, hsa-miR-146a-5p, hsa-miR-149-5p, hsa-miR-181a-5p, hsa-miR-181b-5p, hsa-miR-34a-5p, hsa-miR-6800-5p, hsa-miR-9-5p, hsa-miR-99b-3p
